hyperactivity
Mus musculus (genes given as human orthologs), Harmonizome dataset MPO Gene-Phenotype Associations

Link: http://www.informatics.jax.org/searches/Phat.cgi?id=MP:0001399
Set type: phenotype
Association: gene-phenotype associations from phenotyping studies of knockout mice
Measurement: association by various assays depending on phenotype

Genes (288):
MAFB, SH3KBP1, STON2, NPAS4, OPHN1, GRIN1, MID1, CHD7, MYO6, BRPF1, LDLR, APAF1, NR4A3, ATF2, BRAF, CACNA2D2, RYR3, PSAP, SHANK2, SLC17A8, DRD5, KCNQ1, MIR128-2, ABCD2, COQ9,
IL6, OPRD1, SLC18A3, SLC12A2, GPR50, DRD4, SLC6A3, HTR1A, NOX3, C1QBP, STX1A, FOXI1, TUBA1A, CCKBR, CACNA1B, IFIT2, PLA2G6, ADCYAP1, AKT1, AGT, SNAP25, DCR, DMBX1, GFI1, CHRM4,
ERBB4, APOE, HFE, HMX2, CDK4, ANKS1B, PITX3, LPAR5, LRRC4, PDE1B, BAZ1B, GTF2IRD1, FAM117B, SHANK3, SLITRK6, GABRA5, USP2, GNAS, PPP1R1B, PKD2L2, HDAC4, CAMK2A, CDH23, ELFN1, CARS2,
DRD3, ACTL6B, PEDS1, SRGAP3, RGS4, KLC2, FGF3, CERS1, ADIPOR2, PLIN5, KCNJ6, CNR1, TMOD2, ESRP1, CES1, GNG2, LIMK1, ABHD12, NEUROD1, NPAS3, TNC, PPM1F, MECP2, VLDLR, GSE1,
KANSL1, GRM2, ATP1A3, COX4I1, SLC12A6, WHRN, CHRNB3, ELMOD1, LSAMP, FMR1, ZIC2, TGFB1, BTBD9, ATRN, SOBP, GABRG2, GABRA3, DRD1, GABRA1, SLC6A1, GABRB2, FXR2, SELENOP, DISC1, SLC9A6,
ATXN2, DKK3, NPY1R, UNC79, ITPRID2, B3GALT2, USP42, LRRC7, TUBB2B, SETMAR, NLGN3, MAOB, GSTM5, ZDHHC17, CCDC120, GNA11, CHAT, MYO7A, KCNIP3, PRKAR2B, CACNA1G, NRG1, CNTNAP2, LCLAT1, NR1D2,
SLC6A8, TPH2, DGAT1, PTPRF, OTOG, TAAR1, MC2R, CELF4, MCHR1, NSUN2, BRCA1, CERS6, MFSD2A, HMX3, NTRK2, TOM1L2, CSMD1, VGF, USH1G, POU4F3, VIM, LMX1A, EPHB2, APP, GPR83,
CREM, HTT, OCA2, GRIN2B, ACP2, MAPK3, PLIN2, MAP6, BACE1, PPARG, BASP1, USH1C, ARSA, CCDC7, NR4A2, CLOCK, GRIA1, TBX10, ABCA2, DDC, HTR2C, MCOLN3, GNAO1, RAD18, GABBR1,
GLRA1, SNAI2, SLC25A38, GNAL, SLC6A5, POMC, FEZF2, ARRDC3, THRB, IMPA1, GRID2, SRR, IGF2BP1, AP3D1, PCDH15, WFS1, MAPT, LRTOMT, FHL1, AGRP, CHRM1, ADCYAP1R1, CADPS2, GIT1, PLCB1,
CCKAR, GABBR2, PDE11A, CRTC1, ABCG1, GRPR, LGALS8, TOR1A, PTPRG, AADAT, CHRD, OXTR, FBXO11, ESR1, GPR21, FOXA2, CLCN3, KALRN, LMO4, CACNA2D3, AP3B2, PNPLA6, CACNG2, ZEB1, UNC5C,
TMUB1, KCNJ12, CDKL5, GRIA4, SLC13A5, SP4, OPRM1, KCNH1, ADGRL3, ARX, CBL, GABRB3, MARK4, LOC102723475, SLC6A4, PPARGC1A, FABP7, CPLX2, OTC, DLL1, TACR1, FEZ1, SLC45A2, TNIK, SIRT2,
NPY6RP, EN2, GRK6, EIF4H, BDNF, HTR6, EN1, MGLL, ATP5IF1, GRIA2, SYNGAP1, FOS, SGF29
